# azoospermia

Organism: Xenopus laevis
Source: Alliance of Genome Resources disease annotations
Evidence codes: IEA electronic annotation

A male infertility disease characterized by the absence of any measurable level of sperm in semen.

Associated genes (5):
- brdt.S (bromodomain, testis-specific S homeolog): marker via orthology, IEA based on BRDT (Hsa) | implicated via orthology, IEA based on BRDT (Hsa)
- cldn2.L (claudin 2 L homeolog): implicated via orthology, IEA based on CLDN2 (Hsa)
- ercc1.L (excision repair cross-complementation group 1 L homeolog): implicated via orthology, IEA based on ERCC1 (Hsa)
- rbbp7.L (retinoblastoma binding protein 7 L homeolog): implicated via orthology, IEA based on RBBP7 (Hsa)
- rbbp7.S (retinoblastoma binding protein 7 S homeolog): implicated via orthology, IEA based on RBBP7 (Hsa)

Further genes annotated to more specific terms (15):
stag3.L, srsf6.S, cftr.S, six6os1p.L, m1ap.L, xrcc2.S, six6os1.S, adgrg2.L, cftr.L, sycp3.L, adgrg2.S, tex11.L, terb1.L, srsf6.L, meiob.L

Identifier: DOID:14227
Parent terms: is a male infertility
Child terms with annotated genes: spermatogenic failure 3 (2); spermatogenic failure 4 (1); spermatogenic failure 22 (1); X-linked spermatogenic failure 2 (1); congenital bilateral absence of vas deferens (4); spermatogenic failure 48 (1); spermatogenic failure 52 (2); spermatogenic failure 50 (1); spermatogenic failure 61 (1); spermatogenic failure 60 (1)
